# BRD3 (bromodomain containing 3) (part 3 of 7)

Organism: Homo sapiens
Source: GTRD 20.06
Method: at least one ChIP-seq meta-cluster of the factor in the promoter, -1000 to +100 bp from the transcription start site

Bound genes, continued:
SNX13, GTF2IP4, EDC4, B3GALNT1, AC018653.3, MYBL1, L1TD1, REXO5, ARFIP1, MSL3, CSF2RA, TIA1, ANAPC1, CNEP1R1, MYO1F, PDSS1, FYRD1, H3C7, ZNF333, RPS2P46, ENSG00000145075, POU2F1, DDX5, ADK, TMC4,
ENSG00000275693, ZNF283, RAB7A, WIPI2, CDC42SE1, AC093503.1, ENSG00000258689, ARL6IP4, ACER2, IGF2BP2-AS1, TMEM161B, PLD2, ARHGEF40, VIPR2, SAMD10, LINC01619, PHF10, RNU6-229P, CT70, ENSG00000278905, FAM24B, CYP51A1-AS1, LINC02218, RPL17, ABT1,
FGR, INTS4, PCDH17, AL138831.1, MXI1, ENSG00000283064, ZNF26, H3C12, HJV, ENSG00000279821, PRKCG, AL590705.1, SLC39A14, CSNK2B, URB2, BTN3A3, ZNF614, GAPLINC, RALGPS1, BTG2, JTB-DT, NLRP4, NFATC2, PIN4, ZNF605,
HSD52, AC002310.2, CRACR2B, NUDT15, ENSG00000233058, SAMD3, ACTA2, RN7SL535P, ACHE, AC104791.1, HMBS, ANKS1A, NQO2-AS1, ENSG00000196826, GSPT2, ENSG00000257649, SCAMP2, ENSG00000227028, RPIA, STXBP1, KATNAL2, CREB5, PCGF3, MAGIX, NRBP1,
ZNF25-DT, ARV1, RAF1, TTLL12, C3orf18, UTRN, LOC101928893, H2BC5, MZF1, ARF6, ENSG00000236394, RNF146, ENSG00000280155, AC004908.2, WDR74, RBAK, PIK3R5, NOX4, HDLBP, ENSG00000276805, TPM4, RAMP2, SOCS6, DIPK1A, RANBP3,
CCDC25, PWP1, DYNLT4, GNPDA1, IL34, SNORD17, AC242426.2, CTNNA2, SIGLEC5, ENSG00000111780, MANCR, OPTN, GLCCI1, SPINT2, NPC1, ECH1, MED24, HPS4, TRAJ61, LOC124908064, COXFA4, SPSB3, NFE2L1-DT, ATG4A, SCARNA4,
AL139099.4, ENSG00000274760, EPB41L2, DYRK2, MARCHF10, ALDH6A1, ENSG00000272869, ENSG00000244036, ARLN, CCDC47, PCNA, ENSG00000277142, DCDC2, NF2, CD300A, SLC25A6, GLYATL1, CCDC71L, DDX10, PDE4D, IL2RA, RUFY3, INSR, AC112907.3, AC025031.4,
REL-DT, PABIR1, ENSG00000272459, GSN, PDCD5, FLJ30679, VWA1, LOC105372430, GGCX, ALG14, AP000894.4, PSG4, KDELR2, SLC12A7, GXYLT2, HIST2H2AA4, LOC100129434, DNM3, TMPRSS9, RPS2P37, H2BP1, ENSG00000228265, LOC124902101, C3orf80, FAM111A-DT,
ENSG00000267519, IRF9, MSH3, NUCB1, POLR1H, REEP4, C6orf58, TRIM36, ISOC2, PPP1R26, ENSG00000283411, E2F6, KIF25, LRRC2, E2F1, NRP2, UHMK1, LZIC, FBXL5, WNT10A, FABP3, BBOX1-AS1, CHRNA7, CCDC85B, NUDT9,
MRPS21, NME6, SLC75A1, EIF2D, FAM117A, TIMM29, ACAT1, MITF, ARHGEF25, BCL2A1, ENSG00000278324, ENSG00000267265, ENSG00000270316, UBE2O, MED28-DT, RCAN2-DT, APBA3, SKIL, NHSL1, ADM, LOC101928450, ENSG00000250654, MCPH1-DT, ECHDC2, SUGT1P1,
AL031705.1, EPCIP-AS1, MUC1, ABCA7, HMGN4, AC006116.5, MIR6815, USP33, NAALADL2, GALR1, ITPKB-IT1, ZNF804A, AL121761.1, IGLC5, S100A2, RRP15, GPX4, ATP9B, STAT4-AS1, LOC102723834, TYMP, CEP295, KSR1, ISL1-DT, DOCK3,
ASF1B, MAN1C1, CEP126, ENSG00000262099, DYRK1B, HAO2, UFC1, ENSG00000256861, HNRNPH3, LOC124905013, LINC01589, GLIPR1L2, AC121338.1, AC004832.5, NSDHL, IQCK, RIOK2, TMEM62, ZNF770, FOXK2, ENSG00000262481, PEX11A, ZNF417, OR10AE3P, ENSG00000224916,
DNAL4, WIPF3, MOSMO, PAQR5, ZNF823, YIF1B, ENSG00000230337, TSC2, BATF, LINC01431, MFAP1, SFXN5, ENSG00000255517, MBNL2, PTPRM, CITED4, USP51, ENPP7, GSTK1, C2CD2, ENSG00000229582, AC012615.4, APOBEC3F, MTRFR, TRAF3IP2,
TSSK6, C2orf92, AC051619.4, GLYCTK, RETREG1, AC010487.3, ENSG00000229228, NOA1, MIR27A, RPL22L1, ENSG00000268614, ENSG00000237499, C3, ENSG00000258529, SNORA68, LINC02577, EXOC3, HCK, ATP6V1C1, RNF144B, CDCA4, XKR9, ENSG00000279262, SAFB, ZFAND1,
ZNF550, MIR3173, EMSY, MRPL20-AS1, STRIP2, LMNB1, SOS2, ZNHIT6, ENSG00000233825, LRRC17, IKZF2, RNA5SP531, ACVRL1, DNMT3A, LINC02099, SMARCB1, DAB2, SOCS4, CLN6, SCFD2, SLC25A29, PATZ1, LRRC8C-DT, SNX20, GABRD,
STRN4, YAE1, CHP1, AC005229.4, ENSG00000241112, B4GALT6, ZNF451, ENSG00000257155, EYA3, PKNOX1, TSC22D1-AS1, AL034428.1, PHF21A, SLC61A1, SERPINB6, BTN3A2, SLC35A5, TTF1, TTF2, LACTB2, RAG1, RPS20, LINC01444, ENSG00000266473, ENSG00000226819,
CREB3, API5, NR3C2, DRAM2, DNER, STMND1, TOMM40, ITM2B, GNB5, MB21D2, UBE2Q2P7, TCIRG1, STXBP5-AS1, SOCS1, TPRG1, SAMD13, TOMM34, LINC02579, YY1, LOC105376805, CRYGS, FAXDC2, ABHD14B, AC010654.1, AL807752.2,
UCHL5, AC091965.1, FDXR, ENSG00000231188, LEMD3, MINDY3, PLEKHM1, CD4, ZNF565, NUDCD3, AP001432.1, SPART-AS1, AC243571.2, WASF1, CIDECP1, ALKBH8, GUSBP1, LINC01168, SPATA20, MDN1, FLAD1, STIMATE-MUSTN1, CCDC171, AC074044.1, HM13,
ASB2, MIR4258, ENSG00000279879, LINC01012, ENSG00000170919, PLEKHG1, ENSG00000279631, USP37, TRIP12, C1orf74, LCN8, ERBB2, INO80C, ZNF76, UBC, TNFRSF10C, DDRGK1, SNORD61, BMP2K-DT, LDHA, CARHSP1, MINDY2-DT, CTNNAL1, SLC2A14, LRRK2,
SFT2D2, SMCO2, KLHL22, MICOS10-DT, ZRSR2, TIMM10B, ENSG00000248587, DSG2, METTL2A, LOC101927661, MLLT3, RPRD2, PPIL3, FANCG, AL359715.1, ORMDL3, PRNP, RB1, MLST8, LINC02410, PEX11B, ROBO2, ENSG00000230309, KANSL2, ENSG00000227262,
FAM114A1, PGBD4, ANKRD54, PRDX1, SUPT20H, SLC25A38, AC001226.1, PBX3, ANP32B, AL449266.1, FPGT-TNNI3K, DAP3, LTN1, SUPT5H, FBXW9, ENSG00000235988, SYT3, MBD6, ENSG00000270591, ENSG00000265293, LLGL1, ENSG00000180385, MASTL, HOXA1, SEMA4B,
P2RY2, ENSG00000233695, SLC16A3, CHKB-CPT1B, PPM1A, F2RL3, UBAC2-AS1, SLC2A5, PLCD1, ENSG00000223714, PROS1, AL135905.1, MOB1A, DAGLA, COMMD9, ARHGAP19, PLPP1, GRM8, AP001029.1, SLC45A3, ENSG00000278013, PIGL, L2HGDH, HECW2, ARFGEF1-DT,
ZNF487, NME1, SLC10A3, MLLT6, AL136141.1, WDR35-DT, UQCC3, POLR3H, CD59, RNASEK, EGR3, HPS5, MUC12, HYAL3, MACROH2A2, LINC01778, STAG3L5P, DNAH1, ITGA2B, PSMD1, GPATCH3, AC073896.4, MPHOSPH6, STK32A, CKS2,
EPHX1, ENSG00000280420, LRRC59, RPS9, AL162591.2, RRM2, LINC02166, TMEM26, IGFL4, ENSG00000197536, BLOC1S6, C3orf62, AC021785.1, LTC4S, CALCB, CCND2, PPP4R2, DEDD2, SNORA10, ITPRID2, EID1, RIT1, EEIG2, FMNL1, NKG7,
CNIH3-AS2, POM121C, PRRT3, UBALD2, LINC01849, MSI2-AS1, NOTCH3, RNF144A, SIRT4, CD180, BAK1, GALE, MIR1-1, CFAP20, ENSG00000232065, VAMP3, AL121944.1, ITSN2, EPHA2, C8orf44, SUGP1, KIAA0232, AC073626.1, HACD2, POP7,
CRADD, ENSG00000255568, NIP7, RPUSD4, USP14, KBTBD3, CLCN5, LPCAT3, LOC100287808, ALG10, SMYD3, RPS12, NLRP2, UQCRC2P1, AC112907.1, SMYD4, RIC8B, NDUFC2-KCTD14, PTPRJ, PDGFC, RN7SL646P, HEY2-AS1, ZNF805, CAPN2, ENSG00000231916,
YAE1-DT, ENO2, GPD2, SCD, CCNC, DUS1L, HSPH1, AC110285.4, LINC01775, SEC24D, SPEG, FBXL8, LINC02104, TTLL13, ENSG00000279699, ARFRP1, AC007491.1, MRPL46, MX1, ZBTB24, ZNF783, SLC25A40, TMEM43, UBTD2, BMS1,
NDUFA5, PRORSD1P, RAB11A, HLA-DQA1, DCAF6, THBD, GTF3C3, NDUFC2, SHLD3, POLK, KCNIP1-OT1, ENSG00000280828, PHF3, RAB33B-AS1, ENSG00000163602, S100PBP, RPS28, PSG1, SNORD54, IRAK1BP1, PFDN2, ENSG00000264834, AKAP13, TMEM200A, KATNAL1,
AC074032.1, AC009088.2, GNA12, GP9, PRDM10-DT, AC005329.3, ENSG00000258592, PNRC1-DT, ZNF22-AS1, DPY19L2P3, TENT2, H2BC13, ENSG00000272250, C2orf69, ENSG00000218283, LINC02790, CDH11, ARL8B, UFM1, MIR1538, MIR6867, ENSG00000228108, ST3GAL4, VARS1, WDFY1,
QSER1, GNG2, ENSG00000226386, ANO9, NCS1, AC026316.2, ZBTB4, RPS4XP16, ANAPC10, ZFHX3-AS1, LCA5, CCL3L3, ARHGAP26, HOXA11-AS, DDA1, CRYZL1, ENSG00000271474, FAR1, ENTPD4, KALRN, RNU6-263P, GPD1L, LINC02572, TUBGCP5, ENSG00000271784,
ENSG00000280354, LOC124904686, PLEKHB1, HOXC8, ALDH3A1, GTF2IRD2B, PYROXD1, GFAP, MCCC1, DAP-DT, AC008738.2, AC008914.1, LINC02175, CLASRP, RAD21, ENSG00000232202, ZBTB18, KMT2A, RNH1, DOCK8, FAM111A, GLIS2, G3BP1, HAS2, ELF5,
STK17A, NEK10, LINC01376, PRMT1, GTPBP1, FGF9, ZNF433-AS1, ATP6V0D1-DT, ADAD2, RPL21P2, MYLK, TVP23C-CDRT4, TAF1A-AS1, ENSG00000266013, CD2AP, NTHL1, HIPK1-AS1, PPM1K-DT, ZNF691, ENSG00000259843, LEMD2, HERC1, WIZ, CSF2, SLC30A7,
ENSG00000223475, ENSG00000233098, ENSG00000188280, ENSG00000235298, ACKR3, NDUFAF8, AC002456.1, MT-TP, YPEL5, DYNC1I2, RCAN3, PATL1, ZFAND5, BST2, IL12A, ZNF180, JAM2, FAM86EP, ELMO1, ZNF860, PPIL4, RPL26L1-AS1, PRPF18, PCYT2, MTRR,
CELF5, AC005920.3, MXRA7, NDUFB10, AC092675.1, UBE2D2, MEOX1, USP45, CRTAP, CRLF3, AC092069.1, GMPPB, CIAO2B, PIGA, AL392086.1, PSMA5, ILRUN-AS1, ZNF136, ENSG00000235420, FLYWCH2, GTF2F1, GATM, ENSG00000151327, ATM, PHYH,
OGA, SNORD42B, UBE2H, ENSG00000278918, CASKIN2, DKK1, ZNF615, SFR1, FILIP1, MTFR1, RTRAF, RPL7P52, SCAT8, ACADVL, HEXB, TSPAN7, CDK17, DDX52, FHL3, PTPN21, PNPLA3, AC022893.3, TNFRSF12A, ZNF91, MIR6774,
TIAL1, BMERB1, AC087257.1, MIR4479, NFKBIL1, SRRM2-AS1, HOXA10, AARS2, ENSG00000255432, RHOC, FBN2, ENSG00000196096, ELK4, CCDC77, GLRX5, SLC25A35, CDC25A, RPS6KA5, AP006623.1, ENSG00000253455, MUC5B, CHIC2, RIIAD1, ENSG00000279767, LOC105369908,
MYCBP, AC011462.2, CXorf38, BRD2, FRK, CYB5B, PCDH9, ENSG00000225639, HEXIM1, BTG1, ENSG00000232903, S1PR2, REEP5, MEF2D, RPL6, FOXD1, WDR46, LINC00933, TMEM39A, COG3, NKILA, ASCC3, PTPRG-AS1, GPR155, AMN1,
NXPE3, ZHX3, SEPTIN7P9, AL391069.3, NISCH, GPR180, NUBP1, PRPSAP2, GALNT15, AC073283.2, PGAM1, POLI, ATF7IP2, DMAC2, REXO1, ZNF582, TMEM163, FLVCR2, NCEH1, RUSF1, CEP55, RPS15AP14, PNPLA2, CNTD1, TRIM2,
RNU6-923P, KCNS2, EMBP1, ADAMTS5, CDR2-DT, MAP3K6, PFKFB3, ENSG00000234509, CAB39L, RGMB, ERCC6, LOC101927495, ZNF574, DHRS11, DRD4, AC005225.2, RN7SL192P, BICC1, CNTFR, RXYLT1, ZNF225-AS1, PITPNA-AS1, MRPL14, RNU6-395P, CRIP1,
ARGLU1, AL645939.4, ID2, SNRPB, TLDC2, HADH, PGLYRP4, AC021422.1, FCSK, RNF139, MAD1L1, BABAM1, RFX5-AS1, LOC100422497, MRPS2, FGD5-AS1, ENSG00000258964, RBM26, RPS18, ENSG00000232920, CTH, PHOSPHO1, ZNF821, CTTNBP2, MIS18A,
LOC105372480, THEMIS2, MYOCD, ARSK, NDUFAF1, EMC9, UBA5, SS18, GPC4, ENSG00000217488, NBDY, EWSR1, PMVK, LIN9, ZNF100, TRAK2, TBCC, RARB, SIRT1, PCDHGC3, AL355001.2, JPH1, MTHFD1, PPP1R11, UMPS,
ENSG00000251508, DLX6, AFF4-DT, VPS29, PGK1, AL355297.2, PDZPH1P, C1orf162, CETN3, INTS13, LINC00528, DMKN, RPL22P19, SNORD88A, LOC645967, RUNX3, ADAM33, PCDH7, ENSG00000273184, LOXL3, CNPY1, NALT1, MIR4505, P2RX7, SPHK1,
MAP4K1, TIMP2, TSLIG1, LINC01537, LINC01572, ENSG00000273249, CHURC1-FNTB, DNAJB2, FIP1L1, TYW3, AGAP2-AS1, STXBP2, ZNF431, ENSG00000236703, DMRTA1, OSBP, URGCP, JAKMIP2, CDKN2B, KLRG1, AL049796.1, TBC1D22B, GRB2, PKDCC, AC007218.1,
FKBP3, ENSG00000223669, AASDHPPT, MRPS18A, TADA3, ANKRD36C, ENSG00000245526, RPL37A-DT, ZKSCAN1, LOC101929662, SERPINB8, CLEC4G, ENSG00000181222, CTDSP1, NCBP2AS2, ZNF780A, KCNK5, MRPS31, LINC02944, ENSG00000279198, ENSG00000223488, PSMC3IP, ZNF875, NEDD9, CABLES1,
TMCC1, MTFP1, SOCS3, LONP2, NT5C3B, ZWILCH, AC137579.1, TMPOP2, NMNAT1, NBPF3, MACC1, ENSG00000186184, RPL13A, SORBS3, EMD, CPNE7, PDRG1, PCF11, TTC21A, ENSG00000276972, ENSG00000269711, LINC03014, MRPS33, EBF1, MT1F,
ENSG00000254063, MIGA1, LINC00486, DECR2, FNTA, CD151, FAM53B, GFPT1, WDR11-DT, TXNRD3, AL158151.3, ALDH7A1, PRRT3-AS1, BTBD17, NUMA1-AS1, MIR326, EOGT, CCDC170, ARMC9, ZC3H12C, BET1, MYPOP, PREPL, OSGIN2, ENSG00000265257,
MTERF3, SLC16A7, H3C10, AC108134.2, ISY1, AC079610.1, SNCAIP-AS3, ENSG00000232807, PITX2, CTSL, SH2D7, AFG1L, H2BC8, SLC20A2, LRRN4, YRDC, STAM, LINC03235, ATP6V0C, MIPEPP3, BTBD10, ZNF184, IFIT3, ENSG00000232756, TBC1D2,
LRRC37A, POLR3G, CEP131, FSTL3, AANAT, MAP4K5, ENSG00000279809, PRH1, LYL1, DNAJC2, FBXO25, MOB3A, SYTL3, AP002770.1, GTF3A, NF1, ACTR10, PHACTR1, PPP1R37, MLPH, OR7E14P, DCAF7, PAPSS2, TGFBR3, ZNF669,
OGFRL1, ENSG00000224727, INTS11, ATP6V1G2, ENSG00000271200, AC006504.7, POP5, C17orf114, MAFTRR, UBE2J2, UQCRQ, THBS4-AS1, IPO11, FAM222A-AS1, RPS6P17, ENSG00000270419, TUG1, IFNAR2, THYN1, PMS2P7, NAIF1, ADIPOR1, CD36, SDHAF3, PPARGC1B,
AC092364.1, RPAP2, STK10, MMP16, SLC2A11, P4HA1, PNRC1, ENSG00000272476, AC008750.5, CEACAM1, CFAP161, DIS3, TBC1D2B, RNU6-952P, ZNF311, AKR1B15, CCNJL, NT5M, MTMR9, AL355607.1, LINC00477, TRIM21, ZBTB34, BSCL2, BSG,
OBSL1, UGP2, SERPINI1, MED8, CCL24, CHIC1, NREP, RPL21P126, TMUB1, EML1, DCAF12, TMEM9B, ZNF740, OAZ2, TUSC2, ENSG00000228839, DESI1, RN7SL521P, KATNIP, TIPE1, LINC01227, DHRS13, ANKS3, ARHGAP35, HEY2,
BCL6B, RPL18, RBM15-AS1, CDKN2A, TUBB6, TIMM9, TM9SF4, BCRP2, ENSG00000260861, PPID, LINC02226, ACOT13, DPY19L1, ENSG00000276991, FBXO33, ADGRD1, WSB1, AC015819.2, GGN, AC006299.1, RPS14, AC090115.1, UBE2S, H6PD, LOC100652758,
TRIM27, CORO6, LOC124905716, USP43, PROSER3, CLN3, APAF1, ENSG00000249572, LPGAT1-AS1, METRNL, ANKRD13B, TMED5, ENSG00000223635, ENSG00000280221, TARS2, HSP90B1, CYTH1, ENSG00000283590, TRAPPC2B, PPRC1, SLC6A19, ENSG00000272980, MCAT, AC015795.1, ZNF37A,
ENSG00000271349, ZNF655, LILRB1, DDX51, ENSG00000269646, C1orf54, RBM4, INTS15, MAP3K2-DT, ENSG00000217805, LRIG1, RUNDC3B, AL121672.3, PCLAF, AC010547.2, NRF1, KRTAP4-16, ENSG00000214796, TIGD6, MICALL1, XDH, PTGES, PELI3, ENSG00000280277, FAH,
SNED1, FSIP2, LOC124906377, PTH1R, FALEC, F8, GLUD1P3, CHCHD4P5, UBE2W, ECI2-DT, AL137856.1, C19orf53, RAPGEF2, EIF4B, NACC1, ENSG00000275069, ZNF536, FNBP1L, AC007953.1, NOX5, RNF215, PHF19, TTC23, AP001062.3, PUDP,
EIF3A, ENSG00000116957, AL583722.3, CHMP6, SCRN1, LHX9, ZNF33B, MEPCE, ENSG00000273571, LNPK, RRAGA, RFFL, AL450992.1, AC010735.2, ARPC5, TLK2, UBE2Q2P1, TAFAZZIN, MIR6079, GARIN5A, SETBP1-DT, RINL, SPMIP3, ZNF570, RNU6-1003P,
CAND2, ABL1, CCDC92, HELQ, RHOBTB2, MIR3678, MAPRE2, HAL, RARS2, DENND4B, DYNC1I1, MIR4520-2, SMG9, ENSG00000274922, CLCF1, ASB6, ENSG00000236540, AC027601.3, UQCC5, ENSG00000158169, MAPK13, AC025259.1, MTMR10, COX6A1, ANKLE1,
PIP5K1A, RAB11FIP5, ZNF542P, IL15RA, ENSG00000260874, ZNF554, LINC02723, TMEM144, ERF, MCM3, AL592071.1, RASEF, PNPLA4, MAP4, ENSG00000234784, AHNAK, MTMR1, CHD8, MAP3K5, CYP2T1P, ARHGAP28, TIGD7, PRR7, THAP9-AS1, RAB27A,
CNNM4, TYROBP, C6orf47, SLC9C1, ENSG00000277967, RPL26, SIK3, SF3B3, MAIP1, SH3KBP1, LINC00471, PAXIP1-DT, CARHSP1-DT, CA12, JMJD7-PLA2G4B, ZNF654, NAV2, VPS37B, GALNS, OXCT1, TTC39C, ESYT3, RNF216P1, LINC03015, MMP28,
MTHFD2, AP003419.2, PDE6G, CAPN15, ENSG00000263212, MNX1, RRBP1, SLC25A26, LINC02722, NDUFB5, AL139035.1, AC053503.5, NOP14, INAFM2, LETM2, OXA1L-DT, RNU6-481P, TRAJ58, TGFBR2, ENSG00000278773, ENSG00000259788, ELP2, ENSG00000230385, AP4M1, FBRSL1,
ARB2A, HOXC9, TRIM38, NCBP1, CARD10, AL139099.1, ATRN, AC012485.1, UQCRC2, METTL2B, INKA2-AS1, WNK3, ENSG00000276496, SYNJ2, HAUS5, CSKMT, SLC35E4, HSD11B1-AS1, AAK1, CIBAR1-DT, SULT1B1, ENSG00000223791, TTBK2, ENSG00000273407, RPL28,
SAR1B, ENSG00000235010, ADORA3, ARHGEF37, ENSG00000280247, IGF2BP2, CEP44, EEF1A1P23, CLTCL1, TOR1AIP1, PTPN4, ZNF318, ZNF519, PCNX4-DT, MSL3P1, SPATS1, IQGAP2-AS1, DYNLL2, SWAP70, ZNF35, CCAR1, RBM3, PDE11A, PFN4, FBXO16,
EMP2, AC092067.1, TEX22, NIPA1, NDUFV1, WASHC2FP, ENSG00000224888, MAGED1, RN7SL851P, CTNS, CCZ1, ARPIN, RPL21P18, INTS14, MAP3K14, NORAD, TYW5, SQOR, PFKFB4, ZNF816, DCTN2, LINC02331, ENSG00000261459, ANKRD40, SPATA13,
ZNRF2, HLA-DRB1, ENSG00000278708, ZSCAN5A, MTPAP, HAPLN1, NXT1, LINC00926, PAFAH1B2, ENSG00000260281, CD200, TMEM184B, ENSG00000272195, ALKBH3, TMEM141, IFIT2, ENSG00000280607, AC005614.1, FAM221B, HCG20, MIR1250, ZC4H2, PGAM5, ZNF586, METTL14,
PSPH, SHROOM3, ENSG00000213003, RNU4-11P, BX072579.1, ABCA5, ZNF230-DT, TRIM39, ADAMTS9-AS1, SLC35G1, ZAR1L, ADAMTS20, ENSG00000225039, SEMA5B, ENSG00000250061, ZNHIT3, ZNF765, HDAC5, THUMPD2, AC026770.1, WWP1-AS1, FEZF1, ZNF32, PLA2G4C, NUP54,
NCAPG, GRIP1, ENSG00000181097, ADIG, CYP7B1, MPZL3, CAMK1G, TEF, AC231533.1, ASB7, PSTK, NR0B1, TKFC, STK33, NDUFV2-AS1, SFMBT1, TCIM, MORN2, ZCCHC4, HLA-DQB1, ENSG00000259467, METTL27, NAA10, GPR161, AL031432.3,
HCN3, PRPF38B, SERGEF, TMEM244, MOCS2, IGSF9B, ENSG00000236677, TTK, SHKBP1, TRUB1, SOX5, DRAP1, AC138207.4, ARL2BP, ENSG00000273015, NAPB, MUTYH, ENSG00000253234, ACAD8, RBPMS2, KBTBD7, NDRG1, AC093677.2, ZNF460, DDX11,
ADAMTS10, LOC117779438, LRFN4, GTPBP6, FOXN3, FAM43B, C12orf57, ENSG00000235084, FUNDC1, ENSG00000267280, SNTA1, ZNF493, CEP135, SCAP, NIPAL2, ENSG00000237978, MMP24OS, CMC1, GPCPD1, H2AC4, PGS1, RNVU1-21, AMIGO1, TMEM258, ACP3,
IRX3, PERM1, SEMA4F, NAPSA, AL356055.1, GNG12, DHX58, PITPNM1, AC011726.3, PIGK, NDUFAF2, ENSG00000282907, CSRNP3, HOXC4, ISG20, IGLJ5, CREBL2, MIR320A, SPAG17, SHISA5, KRT7, ZNF607, SEMA3C, ENSG00000268163, FAM199X,
KCNQ1, SPTAN1, ENSG00000257921, ENSG00000258999, FAM86HP, MTCP1, ENAM, RPL30, TCF7L1, MARK4, KCNG1, AC139887.4, PEAK1, AC012313.9, AC008906.2, ENSG00000253552, SMIM20, MRPL45, WRAP53, ENSG00000278966, KRAS, IL11, RPS23, CPNE9, GGH,
ZNF148, SSR4, EIF3J-DT, AC008799.2, SLC25A5, POLD4, MME, ENSG00000279409, TMT1A, NDUFA2, EXOSC2, GRK3-AS1, NACC2, MIR124-1HG, NIPAL3, SPATA7, TYMS, ZDHHC14, EEF1B2, UBR3, RNF139-DT, EIF2S2, CHD6, RBBP6, PEAR1,
LOC124901582, SLC25A19, ENSG00000218586, MUC12-AS1, HAX1, TPRN, ZBTB5, SYPL1, LOC124904522, TTC23L-AS1, MAFB, IP6K2, POLR2J2, PACSIN2, TCF21, LINC00687, LTB4R, TMEM150B, AL442638.1, VANGL1, NRCAM, ENSG00000230284, NIPBL, IDI1, CHST4,
LINC01010, RAB12, BBLN, COL16A1, LOC105372738, LINC01550, PTPN18, UBE2M, SAMSN1-AS1, DNAJC13, ENSG00000265794, MAP2K5-DT, LINC01483, UPF3A, QTRT2, LINC02139, AC100803.3, MSN, GSTCD, ENTREP3, TBCCD1, EPHX2, MTFR2, LOC100420531, MRFAP1L1,
TXNDC12, MNS1, SRCAP-AS1, KCTD4, ACYP2, VAMP1, AL031666.3, LINC02901, FCGRT, NID2, GABPB2, PITX1-AS1, AC132872.2, DLD, CPSF7, EPS15-AS1, ENSG00000258704, AKR1B10P2, CFAP20DC, GEMIN4, TXNDC5, KARS1, ENSG00000215067, ENSG00000259363, SON,
LAMTOR1, ENSG00000266955, DPP8, PDE7B, ENSG00000237637, GAA, TNFSF10, ZNF845, CEP78, GPSM3, KCNIP2, LOC102724594, RBM33, MIR6821, ENSG00000183514, MIR616, COL2A1, NES, ADGRB2, LTBP2, DNAJA1, ENSG00000267517, SCARF1, LINC02367, FTX,
MIR6508, TMEM185B, SBK1, PTPN7, BLTP3A, ERP29, CDT1, HMOX1, TMEM52, AC135050.5, HERPUD2, ONECUT2, TANGO2, NAGK, NRBF2, RRN3, PRKCD, FO704657.1, RNF213, RETREG2, SPTA1, WDR53, LOC101927344, MT-TI, AMOTL2,
MIR34B, BEND6, ENSG00000253227, ARRDC2, LOC105372705, TCTN2, DLG2, ENSG00000271741, LRP2BP, ME1, LINC02550, TRDD3, TMEM237, AC074212.1, ZNF443, EMP3, ELOC, RNF207, PPP2CA, ATAD1, CCDC191, HELB, ACKR2, AGO4, RNF181,
BAZ1B, RPS23P3, CALHM4, ASPH, POLR2L, VPS37C, PHF7, RNU6-889P, RNU4ATAC, AIMP2, RPL21P29, LEFTY1, ZNF25, ADORA1, ENSG00000176659, BLTP1, SHOX2, EXTL3-AS1, HRK, TSLIG2, ENSG00000268230, ENSG00000260156, EXOC5, CARD19, FAM178B,
RAD23A, ZFP1, SGIP1, BUD31, ENSG00000103472, RRP7A, CEP15, PARP9, OSBP2, SMAD4, TM7SF2, AP001619.1, BTG4, NSUN2, ENSG00000215237, NOMO2, ENSG00000255234, ENSG00000236555, ENSG00000261431, NOP56, PGM1, TAF1C, GDI1, ZFP36, ARL16,
AC012615.1, WDFY4, SLC16A5, SIPA1L1, AC091917.2, GSK3A, EXOSC4, ING2-DT, DNAAF19, AC118553.1, TRAV24, FOXP2, ZSCAN25, PHF11, SAG, CSNK1G3, RDH10-AS1, ZBTB1, IGF1, SKIC8, PCIF1, RNMT, STAU1, SNORA74D, HTR7P1,
PRICKLE2, PRRC2A, ENSG00000256950, PODXL2, SH3BP1, STXBP6, PCMTD2, LINC01410, FKBP1A, COMMD10, YBX1, JPT1, BTBD3, BYSL, ZNF337, AKR1D1, AL162386.2, PUS7, AC024361.3, TGFB1I1, ADCY9, CAP1P2, CDPF1, TNF, DSG1,
RPS6KC1, ENSG00000254554, HSD17B11, KIF17, SETD1A, ENSG00000267282, LINC01890, GJA1, ATP5MC3, PRKAB1-AS1, AP1S3, SPATA2, CD93, C19orf48P, SH2D2A, ENSG00000213228, PAK1IP1, C20orf141, SLC22A20P, ZDHHC9, TMEM126B, YWHAE, ENSG00000273677, LINC03009, CD248,
FKTN-AS1, H4C5, LONRF1, AC011500.3, ZNF587B, LRRD1, CSTF3, AL355075.4, KPNA1, LENG9, PLCH1, ATP5MC2, PYCARD, SIRT3, ENSG00000182621, RGS3, SLFN5, ICA1L, AC135048.3, PACC1, NQO2, CZIB, ARFGEF1, PRPF31, DNAJB14,
GPRASP3, CHMP4A, TFIP11-DT, ME2, LINC01460, CUL9, ENSG00000230558, AGPAT5, AC132807.1, ENSG00000224344, AC007405.3, GZMM, TBC1D5, BLM, KIF3B, DUSP2, GPS1, AL360268.2, NARF-AS2, CRYAB, AC004233.1, RPL7A, CAMKK1, SLC35D3, ENSG00000273812,
DDR2, RERG-AS1, VPS35, DDX47, AC022001.2, TBC1D14, RPL36AL, SNORD48, RPRD1A, EXOG, RPP30, MAFG-AS1, ENSG00000255270, PPP4R3B, HEBP2, UNG, ENKUR, RIMKLA, UROD, ENSG00000262001, MRPS30-DT, TCAF1, MYH9-DT, FTLP20, H2BC3,
PRAG1, OAZ1, AKT1, IL6R, ENSG00000257800, MRFAP1L2, TAS1R1, PTGIS, DHX40, UBE2E1, RSPH4A, BNIP1, ERCC8, FOXC2, ENSG00000178636, GPR17, ADAMTS16-DT, GAS7, ENSG00000255533, PARP1, ENSG00000256280, CCDC181, SNORD35A, ENSG00000275372, UQCC4,
MECOM, GNAI3, TP53I13, CASS4, ATXN7L3B, MS4A7, AGAP3, AL031665.2, LIFR-AS1, RBBP8, SAYSD1, BISPR, ZNF785, ENSG00000226043, AC008764.6, AP1B1, RHOB, RNF24, TVP23C, HNRNPUL2, ENSG00000223458, RAD23B, TNFSF4, LOC124901355, AC073842.2,
CLIC1, MIR548H3, IFNLR1, AC130343.2, SLC25A45, AC011495.3, ULBP1, ENSG00000260443, AP2B1, LHX1, TMEM59, ITPK1, FEM1A, SHB, ZNFX1, MAPK3, GTF3C2, RMI1, ACVR1B, ENSG00000227492, MYO1B, CATSPERQ, AGBL3, ALYREF, CCNJ,
ABHD14A, ENSG00000276089, ENSG00000166272, CRPPA, FAM47E-STBD1, NCK2, ENSG00000260018, GLRX3, ZNF24, RIPOR1, DAZL, PSRC1, NDUFB3, GALNT3, OXNAD1, AC019349.1, HOXA5, CACUL1, LPIN3, TRAF3, KBTBD11-AS1, ADAM15, AGK-DT, AK4, NDUFV2,
AC104777.1, GALNT11, WHAMM, SV2B, RMND5B, FKRP, RNF170, KCNK6, AC144521.1, ARHGAP24, SLC25A42, MT-RNR1, DEPDC4, RAB5IF, TP53TG1, CH25H, SNORA4, FAM120B, LOC100130357, AC093152.1, RPS3, ATN1, ENSG00000273485, IL12B, DDX46,
NT5C2, GLRX2, AC007663.3, PEX1, IL17D, DDHD2, AC048341.2, RAB3B, LINC02945, UBP1, ADCY7, ITPKC, RPL23, ENSG00000272259, SNRPD1, LAMC1, SH3TC2, SBNO1, ADPRH, ARCN1, RAB34, NR2C2, NODAL, PGM2L1, ENSG00000230091,
AC051619.8, PALLD, XRCC5, AF129408.1, SPATA41, MRPL53, RAP1GAP2-AS1, CASP6, MIR4512, LINC02984, ENSG00000224579, LINC00612, CISH, RN7SL832P, CPAP, AC084082.1, MTX1, ENSG00000258325, AC130371.1, PCDHAC2, CXADR, ENSG00000279925, SYT7, MAN2B2, MICAL2,
NFAT5, CHM, AP000757.2, ENSG00000220635, AL049775.2, TMEM131, BHLHE41, ENSG00000267191, C1QTNF6, ARHGAP5, POLR3B, AC021549.1, GIHCG, CAPZA2, TMEM128, ENSG00000259950, LOC100506474, BCL2L2-PABPN1, ZFP36L1, LINC01569, VAMP4, RASGRP3, C4orf33, LINC00665, SLC37A1,
AGBL2, JKAMP, PIAS3, CMTM6, DORIP1, RALGAPA1, PLA2G15, PBRM1, THAP2, ZNF331, ENSG00000283208, ENSG00000256825, CMARR, RN7SL32P, RAB19, POLE, LRATD2, MED11, ENSG00000251405, LSP1, CETN2, ANKRD44, SUPT4H1, NDN, PARVA,
CMAHP, LOC124904642, PPP2R3C, GORAB-AS1, LINC01679, ENSG00000250309, ABL2, C1orf174, FAM169BP, ING4, GNAI2, ENSG00000259347, U2SURP, GFM1, LBX2-AS1, LY86-AS1, ZCRB1, EIF4A1, TFAP2A, ENSG00000269800, SNORA7A, BRIP1, LRRC75B, MIR4795, CADPS,
CHD7, SDE2, ENSG00000231856, SLC35F5, AURKB, AC080013.5, CCNL1, DIXDC1, AQP6, TCF7, CDV3, SMIM29, KIF21A, MAP3K3, RASSF3-AS1, CASZ1, LINC01686, HIP1, PROX1, TPM1, VIRMA, BAX, ADAM8, ENSG00000225511, MISP,
PDLIM5, TCTN1, RPL31P24, TOE1, AC092574.2, LXN, AC091820.2, ENSG00000253981, SEC22B, ZSCAN18, ENSG00000279164, ZDHHC18, AC092265.1, CCNYL1, HSPA6, TMEM87A, AC064874.1, ENSG00000273049, MPND, ENSG00000267986, UGT1A1, ENSG00000228976, KRIT1, HM13-AS1, PLEKHO2,
SMG5, LOC105274304, KCTD11, ENSG00000197912, RRAGD, ALMS1P1, ZFTRAF1, ARHGAP45, ENSG00000234062, NUP98, FZD4-DT, CD81, SBNO1-AS1, COG7, GPR35, KIF11, ENSG00000281656, ENSG00000259621, IL10RB, ACTBP1, ALOX5, AKAP17A, AC010326.3, FKBP5, TTPAL,
PCNX4, UST, HTT-AS, ENSG00000278822, RTCA, FASTKD4, APOC4, C16orf86, ENSG00000279901, RNA5SP382, ZNF428, CDC5L, FOXG1, TXNDC2, ENSG00000145979, KLHL14, ZNF784, SARM1, ESCO2, LGR4-AS1, LRRC27, IL1RN, UBE2V1, C6orf89, RPL15,
RTKN, H3-3B, ENSG00000271680, REST, ZNF286A, MTA1, SLC27A6, SRSF5, CAPS2, MVK, FUBP3, ZFP2, MTURN, LOXL1, NCOA3, IGLV1-51, PRMT7, RPL7P30, CFAP206, DDX59-AS1, EIF3F, ZNF557, REV3L, ENSG00000260735, ATP6V1E2,
PDCD6IPP2, SPRYD3, WDR5, FAM216A, MIR5787, BABAM2, AC128687.2, MEFV, TMEM182, TNFSF9, STEAP1, STIM2, KAZN, MIR4524A, ENSG00000262703, AC239868.3, ENSG00000265888, ENSG00000250938, WTAP, XTBD1, ENSG00000260000, ZNF284, DHRS1, CCDC40, MYO18B,
PEMT, LINC00339, LINC01287, C12orf60, LMNTD2, ENSG00000267598, IKZF1, SNHG12, RNF212, PLXNA2, ENSG00000248705, LAGE3, MOV10, ZBTB10, FOXP4-AS1, ENSG00000272772, PLEKHA6, SCAF1, ENSG00000256098, HUS1, ZNF334, LINC00303, ENSG00000277542, ENSG00000223734, ATL3,
SYT12, RAB3GAP2, RTEL1-TNFRSF6B, MRPL58, WRN, KLHL25P1, ENSG00000227702, ENSG00000250349, OLFM2, MTUS2, ENSG00000272734, PEX14, AC004069.1, GDAP2, PANK2, L3MBTL4, CALCP, ENSG00000242094, SLC34A1, TNNI3, TRNP1, YTHDF3, RAP1GAP2, GRIK4, INO80D,
ENSG00000236939, PRR16, AC104472.1, RCE1, LINC01144, BRD4, BCL2L1, FAM13C, CENPV, SUCLG2-DT, ZSWIM4, HOXC6, CPEB1-AS1, NT5DC2, AL158832.1, NDUFB9, FAM184B, AP2A2, ENG, DUSP23, AC003991.1, RABL2A, LAYN, C16orf95, ENSG00000220804,
SNORD55, FASTKD2, FAM20C, ZNF106, CUEDC2, TUBB2A, DNAJC8, MIR4646, GLUD1P2, CYP24A1, CFAP97, MYL11, USP38-DT, INTS6-AS1, PTP4A3, LY6K, ENSG00000235438, BCKDK, MAP2K5, GK, SNX18, GABRB2, FAM110C, C19orf84, DMGDH
